microRNA set: negative regulation of MAPK cascade
Species: Homo sapiens
Database: miEAA, miRPathDB GO Biological process mature

microRNAs (31):
- hsa-miR-103a-3p
- hsa-miR-107
- hsa-miR-126-3p
- hsa-miR-135a-5p
- hsa-miR-135b-5p
- hsa-miR-140-5p
- hsa-miR-182-5p
- hsa-miR-184
- hsa-miR-185-5p
- hsa-miR-194-5p
- hsa-miR-199a-5p
- hsa-miR-200c-3p
- hsa-miR-205-5p
- hsa-miR-21-5p
- hsa-miR-22-3p
- hsa-miR-27a-3p
- hsa-miR-27a-5p
- hsa-miR-29a-3p
- hsa-miR-31-5p
- hsa-miR-3175
- hsa-miR-3191-5p
- hsa-miR-3201
- hsa-miR-34a-3p
- hsa-miR-451a
- hsa-miR-4667-5p
- hsa-miR-4700-5p
- hsa-miR-4791
- hsa-miR-494-3p
- hsa-miR-574-3p
- hsa-miR-625-3p
- hsa-miR-630
